Disease: sporadic breast cancer
Species: Homo sapiens
Database: Rat Genome Database disease ontology annotations
Description: A breast carcinoma that occurs in people who do not have a family history of that cancer or an inherited change in their DNA that would increase their risk for that cancer.
Identifier: DOID:8029
Parent terms: is a breast carcinoma
Evidence codes: IAGP association of genotype and phenotype; IDA direct assay

Genes annotated directly (4):
- ESR1 (estrogen receptor 1): IDA PMID:17932744
- MLH1 (mutL homolog 1): IDA PMID:12173039
- PHB1 (prohibitin 1): IAGP PMID:1540973
- PTEN (phosphatase and tensin homolog): IAGP PMID:15287024

Shown not to apply (2):
- ESR1 : no association, IAGP PMID:17904846
- MTHFR (methylenetetrahydrofolate reductase): no association, IAGP PMID:28330681
